Organism: Macaca mulatta
Source: Gene Ontology annotations
Aspect: biological process
Evidence codes: IEA electronic annotation

Genes annotated directly (1):
- LAMTOR2 (late endosomal/lysosomal adaptor, MAPK and MTOR activator 2): involved in, IEA

Further genes annotated to more specific terms (56):
EFNA5 SLK VEGFA RHOU MAPRE2 IQSEC1 GPM6B CAMSAP3 ROCK1 CLASP2 LDB1 HRG DLC1 PPM1F ACTG1 ACVRL1 APOD DUSP22 PEAK1 LIMCH1 ITGB1BP1 EPHA3 THY1 RAB40A CLASP1
RNF7 ROCK2 WNT4 NRP1 OSBPL3 ARHGAP6 DUSP3 RCC2 ANKRD28 PTPRJ MACF1 CORO1C PHLDB2 TEK ABL1 ARF6 DMTN VCL TSC1 PRKCA VAPA PAK4 FERMT2 PIK3R1 KDR
COL16A1 MYOC RAB40C GREM1 RHOD CAPN2

GO term: regulation of cell-substrate junction organization
Any process that modulates the frequency, rate or extent of cell-substrate junction organization.
Identifier: GO:0150116
Parent terms: is a regulation of cellular component organization
Regulates: regulates cell-substrate junction organization
Child terms with annotated genes: regulation of cell-substrate junction assembly (50); regulation of focal adhesion disassembly (6); positive regulation of cell-substrate junction organization (21); negative regulation of cell-substrate junction organization (14)
